# mating

Organism: Macaca mulatta
Source: Gene Ontology annotations
Aspect: biological process
Evidence codes: IEA electronic annotation

The pairwise union of individuals for the purpose of sexual reproduction, ultimately resulting in the formation of zygotes.

Genes annotated directly (1):
- IQUB (IQ motif and ubiquitin domain containing): involved in, IEA

Identifier: GO:0007618
Parent terms: is a multi-organism reproductive process; part of sexual reproduction
